Organism: Homo sapiens
Source: Enrichr library Jensen COMPARTMENTS
Set type: proteins located in a subcellular compartment
Resource: http://compartments.jensenlab.org/

Genes (133):
ITK RAC1 FCN1 DTNA GNAI3 ESYT3 JAK3 MYZAP TIAM1 GNAS ERRFI1 PRSS22 LCK ZAP70 CYTH1 CNR2 TGM3 BLK PTK2B RGS1 TNK1 RGS7 SNX9 GNAI1 CARMIL2
ABL2 GNA15 GNG5 DNAJA3 FES APC2 SRMS GNAT1 RACGAP1 APC GNGT1 PRSS8 NECTIN1 TYK2 GNAZ KCNAB2 FMR1 FYN TEC SYTL1 GNAT2 GNAI2 CRIPTO PTK6 CAV2
EEA1 GNG10 ANXA2 AAK1 GNA12 FERMT2 FGR NUMB TXK PLG GNGT2 RTBDN KCNAB1 SYTL2 GNG4 CDH2 STOML2 PTK2 RGS8 BMX ALOX15 CDH1 S100A10 SYTL3 USP8
CSK SNX18 GNAT3 GNG7 SYK FER KRAS STYK1 GNAO1 ABL1 ATP2A2 GNG13 IQGAP1 TNK2 KCNIP1 MFGE8 SERPINE2 JAK2 LYN GNG11 GNG8 MCF2L CDK16 GNB1 RGS6
ANXA1 RHOA SNX5 FARP1 CYLD ST14 RGS9 SRC DLG4 GNA14 GNG3 SCUBE1 GNA13 CUBN NLRP10 CTNNA1 YES1 PCSK9 FRK EPN3 GNG12 TF RGS11 S100A6 BTK
JAK1 MATK CTNNB1 GNG2 JUP CYTH3 HCK RS1

Set: Extrinsic component of plasma membrane
